Cell type: CD8+T suppressor cell, Lymph
Species: Mus musculus
Database: CellMarker 2.0
Papers: Alloactivation of Na ve CD4+CD8 CD25+T Regulatory Cells: Expression of CD8α Identifies Potent Suppressor Cells That Can Promote Transplant Tolerance Induction. Frontiers in immunology 2019 (PMID 31681288)
Tissue: Lymph
Condition: normal

Marker genes (1):
- I-J: experiment (PMID 31681288)
